Gene set: PMC6355829-mmc6.xlsx-7 Common Up-Regulat In Tumor-Gene
Species: Homo sapiens
Database: Enrichr library Rummagene signatures
Study: PMC6355829
Set type: gene sets mined from supplementary tables of open-access papers
Resource: https://rummagene.com/

Labelled up (161):
ABCA3, ABLIM1, ADCY1, ADGRL1, AIF1L, ARHGEF39, ARRB2, ASF1B, ASPNAT, ASRGL1, ATP1A3, ATP6V0E2, AURKB, B4GALNT1, BRSK2, BUB1B, CA2, CADM4, CASZ1, CCDC85C, CCDC88C, CCNB2, CD24, CDCA7, CDKN3,
CDT1, CELSR1, CENPH, CGAS, CGN, CHMP4C, CHRNA5, CKB, CNKSR1, COBL, COCH, CRACD, CTSL, CTSV, CXCL16, CYP26B1, DBNDD1, DCLRE1A, DDX43, DEPDC1B, DMKN, DNA2, DNAJA4, DSC2, DSCC1,
DSP, E2F2, E2F8, EEF1A2, EIF5A, EIF5AL1, EPDR1, ERBB3, EREG, ESCO2, ESPL1, ESRP2, EXO1, FAM169A, FAM241B, FANCA, FGFR4, FOXA1, FOXM1, GAL, GAREM2, GCA, GPSM2, GSTO2, HENMT1,
HOOK1, HOXB9, HSPA4L, IGSF3, IMPA2, JAG2, KCNK5, KCTD15, KIF15, KIF18B, KIF20A, KNL1, KRT80, L2HGDH, LLGL2, LMNB1, LRRC61, LSR, MANEAL, MAP3K9, MCM10, MCM2, MKI67, MOCOS, MPV17L,
MST1R, MYBL2, MYH14, MYO5C, NAPRT, NETO2, NKD2, NUP210, NUSAP1, OIP5, ORC1, PALD1, PATJ, PCLAF, PCSK6, PFKFB2, PIF1, PKMYT1, PKP3, PLCE1, PLS1, PODXL2, POLE2, PPP1R9A, PRIM1,
PRXL2A, RAPGEF5, RASEF, RHOF, RMI2, RPS6KA5, SAPCD2, SCAMP5, SCML2, SDC1, SEMA4D, SEMA6B, SFN, SIX1, SLC29A2, SLCO4A1, SNX10, SORL1, SPINT2, SPTBN2, STRBP, SYNE2, TBC1D30, TFAP2A, THEM6,
TLCD4, TLE2, TNNT1, TPD52, TRIM47, TROAP, TSPAN15, TSPAN33, WNK2, WNT7B, ZNF488
